DPF2 (double PHD fingers 2) (part 3 of 4)
Homo sapiens, TFLink, small- and large-scale evidence

Targets, continued:
MRAS, MRC2, MRE11, MREG, MRFAP1, MRFAP1L1, MRGBP, MRGPRE, MRGPRG, MRM1, MRM2, MRM3, MRNIP, MRO, MROH1, MROH5, MROH6, MROH8, MRPL1, MRPL10, MRPL11, MRPL12, MRPL13, MRPL14, MRPL15,
MRPL16, MRPL17, MRPL18, MRPL19, MRPL2, MRPL20, MRPL21, MRPL22, MRPL23, MRPL24, MRPL27, MRPL28, MRPL3, MRPL30, MRPL32, MRPL33, MRPL34, MRPL35, MRPL36, MRPL37, MRPL38, MRPL39, MRPL4, MRPL40, MRPL41,
MRPL43, MRPL44, MRPL45, MRPL46, MRPL47, MRPL48, MRPL49, MRPL50, MRPL51, MRPL53, MRPL54, MRPL55, MRPL57, MRPL58, MRPL9, MRPS10, MRPS11, MRPS12, MRPS14, MRPS15, MRPS16, MRPS18A, MRPS18B, MRPS18C, MRPS2,
MRPS21, MRPS22, MRPS23, MRPS24, MRPS25, MRPS26, MRPS27, MRPS28, MRPS30, MRPS31, MRPS33, MRPS35, MRPS5, MRPS6, MRPS7, MRPS9, MRRF, MRTFA, MRTFB, MRTO4, MS4A1, MS4A14, MS4A15, MS4A2, MS4A3,
MS4A4A, MS4A4E, MS4A6A, MS4A7, MSANTD1, MSANTD2, MSANTD3, MSANTD4, MSC, MSGN1, MSH2, MSH3, MSH4, MSH5, MSH6, MSI2, MSL1, MSL2, MSL3, MSLNL, MSMB, MSMO1, MSMP, MSN, MSR1,
MSRB1, MSRB2, MSRB3, MST1, MST1R, MSTO1, MSX1, MSX2, MT-ATP6, MT-ATP8, MT-CO1, MT-CO2, MT-CO3, MT-ND6, MT1E, MT1F, MT1G, MT1HL1, MT1X, MT2A, MTA1, MTA2, MTA3, MTAP, MTARC1,
MTARC2, MTBP, MTCH1, MTCH2, MTCL1, MTCL2, MTCP1, MTDH, MTERF1, MTERF2, MTERF3, MTERF4, MTF1, MTF2, MTFMT, MTFP1, MTFR1, MTFR1L, MTFR2, MTG1, MTG2, MTHFD1, MTHFD1L, MTHFD2, MTHFD2L,
MTHFR, MTHFS, MTIF2, MTIF3, MTLN, MTMR1, MTMR10, MTMR11, MTMR12, MTMR14, MTMR2, MTMR3, MTMR4, MTMR7, MTMR8, MTMR9, MTNAP1, MTO1, MTOR, MTPAP, MTPN, MTR, MTRES1, MTREX, MTRF1,
MTRF1L, MTRFR, MTRR, MTSS1, MTTP, MTURN, MTUS1, MTUS2, MTX1, MTX2, MTX3, MUC1, MUC12, MUC13, MUC20, MUC3A, MUCL1, MUL1, MUS81, MUSTN1, MUTYH, MVB12A, MVB12B, MVD, MVK,
MVP, MX1, MX2, MXD1, MXD3, MXD4, MXI1, MXRA7, MXRA8, MYADM, MYB, MYBBP1A, MYBL1, MYBL2, MYBPC1, MYBPC2, MYBPH, MYBPHL, MYC, MYCBP, MYCBP2, MYCL, MYD88, MYDGF, MYEF2,
MYEOV, MYG1, MYH10, MYH14, MYH15, MYH7, MYH7B, MYH9, MYL11, MYL12A, MYL12B, MYL3, MYL4, MYL5, MYL6, MYL6B, MYL7, MYL9, MYLIP, MYLK, MYLK3, MYLK4, MYMX, MYNN, MYO10,
MYO15A, MYO15B, MYO16, MYO18A, MYO18B, MYO19, MYO1A, MYO1B, MYO1C, MYO1D, MYO1F, MYO1G, MYO1H, MYO5A, MYO5B, MYO6, MYO7A, MYO9A, MYO9B, MYOCOS, MYOF, MYOM2, MYOM3, MYORG, MYOZ1,
MYOZ3, MYPN, MYPOP, MYRF, MYRIP, MYSM1, MZB1, MZF1, MZT1, MZT2A, MZT2B, N4BP1, N4BP2, N4BP2L1, N4BP2L2, N4BP3, NAA10, NAA15, NAA16, NAA20, NAA25, NAA30, NAA35, NAA38, NAA40,
NAA50, NAA60, NAA80, NAALADL1, NAALADL2, NAB1, NAB2, NABP1, NABP2, NACA, NACC1, NACC2, NADK, NADK2, NADSYN1, NAE1, NAF1, NAGA, NAGK, NAGLU, NAGPA, NAGS, NAIF1, NAIP, NALCN,
NALF1, NAMPT, NANOS1, NANOS3, NANP, NANS, NAP1L1, NAP1L4, NAP1L5, NAPA, NAPEPLD, NAPG, NAPRT, NAPSA, NARF, NARS1, NARS2, NASP, NAT1, NAT10, NAT16, NAT9, NATD1, NAV1, NAV2,
NAXD, NAXE, NBAS, NBDY, NBEAL1, NBEAL2, NBL1, NBN, NBPF1, NBPF11, NBPF12, NBPF14, NBPF15, NBPF19, NBPF26, NBPF9, NBR1, NCAM1, NCAM2, NCAPD2, NCAPD3, NCAPG, NCAPG2, NCAPH, NCAPH2,
NCBP1, NCBP2, NCBP2AS2, NCBP2L, NCBP3, NCDN, NCEH1, NCF2, NCF4, NCK1, NCK2, NCKAP1, NCKAP1L, NCKAP5L, NCKIPSD, NCLN, NCOA1, NCOA2, NCOA3, NCOA4, NCOA5, NCOA6, NCOA7, NCOR1, NCOR2,
NCR1, NCR3, NCR3LG1, NCS1, NCSTN, NDC1, NDC80, NDE1, NDEL1, NDFIP1, NDFIP2, NDOR1, NDRG1, NDRG2, NDRG3, NDRG4, NDST1, NDST2, NDUFA1, NDUFA10, NDUFA11, NDUFA12, NDUFA13, NDUFA2, NDUFA3,
NDUFA5, NDUFA6, NDUFA7, NDUFA8, NDUFA9, NDUFAB1, NDUFAF1, NDUFAF3, NDUFAF4, NDUFAF5, NDUFAF6, NDUFAF7, NDUFAF8, NDUFB1, NDUFB10, NDUFB11, NDUFB2, NDUFB3, NDUFB4, NDUFB5, NDUFB6, NDUFB7, NDUFB8, NDUFB9, NDUFC1,
NDUFC2, NDUFC2-KCTD14, NDUFS1, NDUFS2, NDUFS3, NDUFS4, NDUFS5, NDUFS6, NDUFS7, NDUFS8, NDUFV1, NDUFV2, NDUFV3, NEBL, NECAB2, NECAB3, NECAP1, NECAP2, NECTIN1, NECTIN2, NECTIN4, NEDD1, NEDD4, NEDD4L, NEDD8,
NEDD8-MDP1, NEDD9, NEFH, NEGR1, NEIL1, NEIL2, NEIL3, NEK1, NEK10, NEK11, NEK2, NEK3, NEK4, NEK5, NEK6, NEK7, NEK8, NEK9, NELFA, NELFB, NELFCD, NELFE, NEMF, NEMP1, NEMP2,
NENF, NEO1, NES, NET1, NETO2, NEU1, NEU3, NEU4, NEURL1, NEURL1B, NEURL2, NEURL3, NEURL4, NEUROD4, NEUROG3, NEXN, NF1, NF2, NFAM1, NFAT5, NFATC1, NFATC2, NFATC2IP, NFATC3, NFATC4,
NFE2, NFE2L1, NFE2L2, NFE2L3, NFIA, NFIB, NFIC, NFIL3, NFIX, NFKB1, NFKB2, NFKBIA, NFKBIB, NFKBID, NFKBIE, NFKBIL1, NFKBIZ, NFRKB, NFS1, NFU1, NFX1, NFXL1, NFYA, NFYB, NFYC,
NGDN, NGEF, NGFR, NGLY1, NGRN, NHEJ1, NHERF1, NHERF2, NHLRC1, NHLRC2, NHLRC3, NHLRC4, NHP2, NHS, NHSL1, NHSL2, NHSL3, NIBAN1, NIBAN2, NIBAN3, NICN1, NICOL1, NIF3L1, NIFK, NIN,
NINJ1, NINJ2, NINL, NIP7, NIPA1, NIPA2, NIPAL1, NIPAL2, NIPAL3, NIPBL, NIPSNAP1, NIPSNAP2, NIPSNAP3A, NIPSNAP3B, NISCH, NIT1, NIT2, NKAIN1, NKAIN4, NKAP, NKAPD1, NKD1, NKG7, NKIRAS1, NKIRAS2,
NKPD1, NKRF, NKTR, NKX3-2, NKX6-3, NLE1, NLGN1, NLGN2, NLGN4Y, NLK, NLN, NLRC3, NLRC4, NLRC5, NLRP1, NLRP12, NLRP14, NLRP2, NLRP3, NLRP4, NLRP6, NLRP7, NLRX1, NMD3, NME1,
NME2, NME3, NME4, NME5, NME6, NME7, NME9, NMI, NMNAT1, NMNAT2, NMRAL1, NMRK1, NMT1, NMT2, NMU, NMUR1, NNMT, NNT, NOA1, NOAZFP, NOB1, NOC3L, NOC4L, NOCT, NOD1,
NOD2, NOG, NOL10, NOL11, NOL12, NOL3, NOL4L, NOL6, NOL7, NOL8, NOL9, NOLC1, NOM1, NOMO1, NONO, NOP10, NOP14, NOP16, NOP2, NOP53, NOP56, NOP58, NOP9, NOPCHAP1, NOS1AP,
NOS3, NOSIP, NOSTRIN, NOTCH1, NOTCH2, NOTCH2NLA, NOTCH4, NOTUM, NOVA1, NOX1, NOX5, NOXA1, NOXO1, NPAS1, NPAS3, NPAT, NPB, NPBWR2, NPC1, NPC1L1, NPC2, NPDC1, NPEPL1, NPEPPS, NPFFR2,
NPHP1, NPHP3, NPHP4, NPHS1, NPIPB2, NPIPB8, NPL, NPLOC4, NPM1, NPM2, NPM3, NPPB, NPPC, NPR1, NPR2, NPRL2, NPRL3, NPTN, NPTX1, NPTX2, NPTXR, NPW, NQO1, NQO2, NR0B2,
NR1D1, NR1D2, NR1H2, NR1H3, NR1I2, NR2C1, NR2C2, NR2C2AP, NR2F1, NR2F2, NR2F6, NR3C1, NR3C2, NR4A1, NR4A2, NR4A3, NR5A1, NR6A1, NRAP, NRARP, NRAS, NRBF2, NRBP1, NRBP2, NRDC,
NRDE2, NREP, NRF1, NRG1, NRG2, NRG4, NRGN, NRIP1, NRL, NRM, NRN1, NRP1, NRP2, NRROS, NRSN2, NRTN, NRXN1, NRXN2, NRXN3, NSA2, NSD1, NSD2, NSD3, NSFL1C, NSG2,
NSL1, NSMAF, NSMCE1, NSMCE2, NSMCE3, NSMCE4A, NSMF, NSRP1, NSUN2, NSUN3, NSUN4, NSUN5, NSUN6, NSUN7, NT5C, NT5C2, NT5C3A, NT5C3B, NT5DC1, NT5DC2, NT5DC3, NT5DC4, NT5E, NT5M, NTAN1,
NTAQ1, NTF4, NTHL1, NTMT1, NTN1, NTN3, NTN4, NTNG1, NTNG2, NTPCR, NTRK1, NTRK2, NTS, NTSR1, NUAK1, NUB1, NUBP1, NUBP2, NUBPL, NUCB1, NUCB2, NUCKS1, NUCLEOLIN, NUDC, NUDCD1,
NUDCD2, NUDCD3, NUDT1, NUDT13, NUDT15, NUDT16L1, NUDT17, NUDT18, NUDT19, NUDT2, NUDT22, NUDT3, NUDT4, NUDT4B, NUDT5, NUDT6, NUDT7, NUDT8, NUDT9, NUF2, NUFIP1, NUFIP2, NUGGC, NUMA1, NUMB,
NUMBL, NUP107, NUP133, NUP153, NUP155, NUP160, NUP188, NUP205, NUP210, NUP210L, NUP214, NUP35, NUP37, NUP42, NUP43, NUP50, NUP54, NUP58, NUP62, NUP62CL, NUP85, NUP88, NUP93, NUP98, NUS1,
NUSAP1, NUTF2, NUTM1, NVL, NWD1, NXF1, NXF3, NXN, NXNL2, NXPE3, NXPH3, NXPH4, NXT1, NXT2, NYAP1, NYNRIN, NYX, OAF, OARD1, OAS1, OAS3, OASL, OAT, OAZ1, OAZ2,
OAZ3, OBI1, OBSCN-AS1, OBSL1, OCA2, OCC1, OCEL1, OCIAD1, OCLN, OCRL, OCSTAMP, ODAD1, ODAD4, ODC1, ODF2, ODF2L, ODF4, ODR4, OFD1, OGA, OGDH, OGDHL, OGFOD1, OGFOD2, OGFOD3,
OGFR, OGFRL1, OGG1, OGN, OGT, OIP5, OIT3, OLA1, OLAH, OLFM1, OLFM2, OLFML2A, OLFML2B, OLFML3, OLIG1, OLR1, OMA1, OMG, OMP, ONECUT3, OOEP, OOSP4A, OPA1, OPA3, OPHN1,
OPLAH, OPN1SW, OPN3, OPN4, OPRL1, OPTN, OR10J3, OR2AT4, OR2L5, OR2T4, OR2V1, OR4D10, OR4D9, OR4K17, OR4K5, OR51B4, OR51B5, OR51V1, OR52K1, OR52Z1, OR6K6, OR6P1, OR7G1, OR7G3, OR8D1,
ORAI1, ORAI2, ORAI3, ORC1, ORC2, ORC3, ORC4, ORC5, ORC6, ORM2, ORMDL1, ORMDL2, ORMDL3, OS9, OSBP, OSBP2, OSBPL11, OSBPL1A, OSBPL2, OSBPL3, OSBPL5, OSBPL6, OSBPL7, OSBPL8, OSBPL9,
OSCAR, OSCP1, OSER1, OSGEP, OSGEPL1, OSGIN1, OSGIN2, OSM, OSMR, OSR2, OST4, OSTC, OSTF1, OSTM1, OTOGL, OTOP2, OTUB1, OTUB2, OTUD1, OTUD3, OTUD4, OTUD5, OTUD6B, OTUD7A, OTUD7B,
OTULIN, OTULINL, OTX1, OVCA2, OVGP1, OVOL1, OVOL2, OXA1L, OXCT1, OXER1, OXLD1, OXNAD1, OXR1, OXSM, OXSR1, OXTR, P2RX1, P2RX2, P2RX3, P2RX4, P2RX5, P2RX6, P2RX7, P2RY1, P2RY12,
P2RY14, P2RY2, P2RY6, P2RY8, P3H1, P3H3, P3H4, P4HA1, P4HA2, P4HA3, P4HB, P4HTM, PA2G4, PAAF1, PAAT, PABIR1, PABIR2, PABIR3, PABPC1, PABPC1L, PABPC4, PABPN1, PACC1, PACRG, PACRGL,
PACS1, PACS2, PACSIN1, PACSIN2, PACSIN3, PADI1, PADI2, PADI4, PAEP, PAF1, PAFAH1B1, PAFAH1B2, PAFAH1B3, PAFAH2, PAG1, PAGE5, PAGR1, PAH, PAICS, PAIP1, PAIP2, PAIP2B, PAK1, PAK1IP1, PAK2,
PAK4, PAK5, PAK6, PALB2, PALD1, PALLD, PALM, PALM2AKAP2, PALM3, PALMD, PALS1, PALS2, PAM, PAM16, PAN2, PAN3, PANK1, PANK2, PANK3, PANK4, PANO1, PANX1, PANX2, PAOX, PAPLN,
PAPOLA, PAPOLG, PAPSS1, PAPSS2, PAQR3, PAQR4, PAQR5, PAQR6, PAQR7, PAQR8, PAQR9, PARD3, PARD6A, PARD6B, PARK7, PARL, PARN, PARP1, PARP10, PARP11, PARP12, PARP14, PARP16, PARP2, PARP3,
PARP4, PARP6, PARP8, PARP9, PARPBP, PARS2, PARVB, PARVG, PASK, PATJ, PATL1, PATL2, PATZ1, PAWR, PAX5, PAX6, PAX9, PAXBP1, PAXIP1, PAXX, PBDC1, PBK, PBLD, PBRM1, PBX1,
PBX2, PBX3, PBX4, PBXIP1, PC, PCBD2, PCBP1, PCBP2, PCBP3, PCBP4, PCCA, PCCB, PCDH1, PCDH12, PCDH18, PCDH9, PCDHA13, PCDHAC1, PCDHGA4, PCDHGA9, PCDHGB7, PCDHGC3, PCED1A, PCED1B, PCF11,
PCGF1, PCGF2, PCGF3, PCGF5, PCGF6, PCID2, PCIF1, PCK1, PCK2, PCLAF, PCM1, PCMT1, PCMTD1, PCMTD2, PCNA, PCNP, PCNT, PCNX1, PCNX2, PCNX3, PCNX4, PCOLCE, PCOLCE2, PCSK4, PCSK5,
PCSK6, PCSK7, PCSK9, PCTP, PCYOX1, PCYOX1L, PCYT1A, PCYT1B, PCYT2, PDAP1, PDCD1, PDCD10, PDCD11, PDCD1LG2, PDCD2, PDCD2L, PDCD4, PDCD5, PDCD6, PDCD6IP, PDCD7, PDCL, PDCL3, PDE11A, PDE12,
PDE1A, PDE1B, PDE2A, PDE3A, PDE3B, PDE4A, PDE4B, PDE4C, PDE4D, PDE4DIP, PDE6D, PDE6G, PDE7A, PDE7B, PDE8A, PDE8B, PDF, PDGFA, PDGFB, PDGFC, PDGFD, PDGFRA, PDGFRB, PDGFRL, PDHA1,
PDHB, PDHX, PDIA2, PDIA3, PDIA4, PDIA5, PDIA6, PDIK1L, PDK1, PDK2, PDK3, PDLIM1, PDLIM2, PDLIM4, PDLIM5, PDLIM7, PDP1, PDP2, PDPK1, PDPR, PDRG1, PDS5A, PDS5B, PDSS1, PDSS2,
PDXDC1, PDXK, PDXP, PDZD11, PDZD2, PDZD7, PDZD8, PDZD9, PDZK1, PDZK1IP1, PEA15, PEAK1, PEAK3, PEAR1, PEBP1, PEBP4, PECAM1, PECR, PEDS1, PEDS1-UBE2V1, PEF1, PELI1, PELI2, PELI3, PELP1,
PEMT, PEPD, PER1, PER2, PER3, PERP, PES1, PET100, PET117, PEX1, PEX10, PEX11B, PEX11G, PEX12, PEX13, PEX14, PEX16, PEX19, PEX2, PEX26, PEX3, PEX39, PEX5, PEX5L, PEX6,
PEX7, PFAS, PFDN1, PFDN2, PFDN4, PFDN5, PFDN6, PFKFB1, PFKFB2, PFKFB3, PFKFB4, PFKL, PFKM, PFKP, PFN1, PFN2, PFN4, PGA3, PGAM1, PGAM2, PGAM5, PGAP1, PGAP2, PGAP4, PGAP6,
PGBD1, PGBD2, PGBD3, PGBD4, PGBD5, PGC, PGD, PGF, PGGHG, PGGT1B, PGK1, PGLS, PGLYRP2, PGM1, PGM2, PGM2L1, PGM3, PGP, PGPEP1, PGR, PGRMC1, PGRMC2, PGS1, PHACTR1, PHACTR2,
PHACTR3, PHACTR4, PHAF1, PHAX, PHB1, PHB2, PHC1, PHC2, PHC3, PHETA1, PHEX, PHF1, PHF10, PHF11, PHF12, PHF13, PHF14, PHF19, PHF2, PHF20, PHF20L1, PHF21A, PHF21B, PHF23, PHF24,
PHF3, PHF5A, PHF6, PHF7, PHF8, PHGDH, PHGR1, PHIP, PHKA1, PHKA2, PHKB, PHKG1, PHKG2, PHLDA1, PHLDA2, PHLDA3, PHLDB1, PHLDB2, PHLDB3, PHLPP1, PHLPP2, PHOSPHO1, PHOSPHO2, PHOX2A, PHPT1,
PHRF1, PHTF1, PHTF2, PHYH, PHYHIP, PHYKPL, PI16, PI3, PI4K2A, PI4K2B, PI4KA, PI4KB, PIANP, PIAS1, PIAS2, PIAS3, PIAS4, PIBF1, PICALM, PIDD1, PIERCE1, PIERCE2, PIEZO1, PIEZO2, PIF1,
PIGB, PIGBOS1, PIGC, PIGF, PIGG, PIGH, PIGK, PIGL, PIGM, PIGN, PIGO, PIGP, PIGQ, PIGS, PIGT, PIGU, PIGV, PIGW, PIGX, PIGZ, PIH1D1, PIH1D2, PIK3AP1, PIK3C2A, PIK3C2B,
PIK3C2G, PIK3C3, PIK3CA, PIK3CB, PIK3CD, PIK3CG, PIK3IP1, PIK3R1, PIK3R2, PIK3R3, PIK3R4, PIK3R5, PIK3R6, PIKFYVE, PILRA, PIM1, PIM2, PIM3, PIMREG, PIN1, PIN4, PINK1, PINLYP, PINX1, PIP4K2A,
PIP4K2B, PIP4K2C, PIP4P1, PIP4P2, PIP5K1A, PIP5K1B, PIP5K1C, PIP5KL1, PIPOX, PIR, PISD, PITHD1, PITPNA, PITPNB, PITPNC1, PITPNM1, PITPNM2, PITRM1, PITX1, PITX3, PIWIL2, PIWIL3, PIWIL4, PJA1, PJA2,
PJVK, PKD1, PKD1L2, PKD2, PKD2L2, PKDCC, PKHD1L1, PKIA, PKIB, PKIG, PKLR, PKM, PKMYT1, PKN1, PKN2, PKN3, PKNOX1, PKP1, PKP2, PKP3, PKP4, PLA1A, PLA2G12A, PLA2G15, PLA2G1B,
PLA2G2C, PLA2G2D, PLA2G2F, PLA2G4A, PLA2G4B, PLA2G4C, PLA2G4D, PLA2G4F, PLA2G6, PLAA, PLAAT1, PLAAT2, PLAAT3, PLAAT4, PLAAT5, PLAC8, PLAC9, PLAG1, PLAGL1, PLAGL2, PLAT, PLAU, PLAUR, PLB1, PLBD1,
PLBD2, PLCB1, PLCB2, PLCB3, PLCB4, PLCD1, PLCD3, PLCG1, PLCG2, PLCH1, PLCL1, PLCL2, PLCXD1, PLCXD2, PLCZ1, PLD1, PLD2, PLD3, PLD4, PLD6, PLEC, PLEK, PLEK2, PLEKHA1, PLEKHA2,
PLEKHA3, PLEKHA4, PLEKHA5, PLEKHA6, PLEKHA7, PLEKHA8, PLEKHB1, PLEKHB2, PLEKHF1, PLEKHF2, PLEKHG1, PLEKHG2, PLEKHG3, PLEKHG4, PLEKHG4B, PLEKHG5, PLEKHG6, PLEKHG7, PLEKHH1, PLEKHH2, PLEKHH3, PLEKHJ1, PLEKHM1, PLEKHM2, PLEKHM3,
PLEKHN1, PLEKHO1, PLEKHO2, PLGRKT, PLIN2, PLIN3, PLIN5, PLK1, PLK2, PLK3, PLK4, PLK5, PLLP, PLOD1, PLOD2, PLOD3, PLP2, PLPBP, PLPP1, PLPP3, PLPP5, PLPP6, PLPP7, PLPPR2, PLPPR3,
PLRG1, PLS1, PLS3, PLSCR1, PLSCR2, PLSCR3, PLSCR4, PLTP, PLVAP, PLXDC1, PLXNA2, PLXNA3, PLXNA4, PLXNB1, PLXNB2, PLXNB3, PLXNC1, PLXND1, PM20D1, PMAIP1, PMCH, PMEL, PMEPA1, PMF1, PMFBP1,
PML, PMM1, PMM2, PMP22, PMPCA, PMPCB, PMS1, PMS2, PMVK, PNCK, PNISR, PNKD, PNKP, PNMA1, PNMA8A, PNMA8C, PNMT, PNN, PNO1, PNOC, PNP, PNPLA1, PNPLA2, PNPLA3, PNPLA4,
PNPLA6, PNPLA7, PNPLA8, PNPO, PNPT1, PNRC1, PNRC2, POC1A, POC1B, POC1B-GALNT4, POC5, PODNL1, PODXL, PODXL2, POFUT1, POFUT2, POFUT3, POFUT4, POGK, POGLUT1, POGLUT2, POGLUT3, POGZ, POLA1, POLA2,
POLB, POLD1, POLD2, POLD3, POLD4, POLDIP2, POLDIP3, POLE, POLE2, POLE3, POLE4, POLG, POLG2, POLH, POLI, POLK, POLL, POLM, POLN, POLQ, POLR1A, POLR1B, POLR1C, POLR1D, POLR1E,
POLR1F, POLR1G, POLR1H, POLR2A, POLR2B, POLR2C, POLR2D, POLR2E, POLR2F, POLR2G, POLR2H, POLR2I, POLR2J, POLR2J3, POLR2K, POLR2L, POLR2M, POLR3A, POLR3B, POLR3C, POLR3D, POLR3E, POLR3F, POLR3G, POLR3GL,
POLR3H, POLR3K, POLRMT, POM121, POM121C, POM121L2, POMGNT1, POMK, POMP, POMT1, POMT2, POMZP3, PON2, PON3, POP1, POP4, POP5, POP7, POPDC1, POR, PORCN, POT1, POU2AF1, POU2F1, POU2F2,
POU2F3, POU3F1, POU3F2, POU4F1, POU6F1, PP2D1, PPA1, PPA2, PPAN, PPARA, PPARD, PPARG, PPARGC1A, PPARGC1B, PPAT, PPBP, PPCDC, PPCS, PPDPF, PPEF1, PPFIA1, PPFIA3, PPFIA4, PPFIBP1, PPFIBP2,
PPHLN1, PPIA, PPIB, PPIC, PPID, PPIE, PPIF, PPIG, PPIH, PPIL1, PPIL2, PPIL3, PPIL4, PPIL6, PPIP5K2, PPL, PPM1A, PPM1B, PPM1D, PPM1E, PPM1F, PPM1G, PPM1H, PPM1J, PPM1K,
PPM1L, PPM1M, PPM1N, PPME1, PPOX, PPP1CA, PPP1CB, PPP1CC, PPP1R10, PPP1R11, PPP1R12A, PPP1R12B, PPP1R12C, PPP1R13B, PPP1R13L, PPP1R14A, PPP1R14B, PPP1R14D, PPP1R15A, PPP1R15B, PPP1R16A, PPP1R16B, PPP1R17, PPP1R18, PPP1R1B,
PPP1R1C, PPP1R2, PPP1R21, PPP1R27, PPP1R35, PPP1R36, PPP1R37, PPP1R3A, PPP1R3B, PPP1R3D, PPP1R3E, PPP1R3F, PPP1R3G, PPP1R42, PPP1R7, PPP1R8, PPP1R9A, PPP1R9B, PPP2CA, PPP2CB, PPP2R1A, PPP2R1B, PPP2R2A, PPP2R2D, PPP2R3A,
PPP2R3B, PPP2R3C, PPP2R5A, PPP2R5B, PPP2R5C, PPP2R5D, PPP2R5E, PPP3CA, PPP3CB, PPP3CC, PPP3R1, PPP4C, PPP4R1, PPP4R2, PPP4R3A, PPP4R3B, PPP4R4, PPP5C, PPP5D1P, PPP6C, PPP6R1, PPP6R2, PPP6R3, PPRC1, PPT1,
PPT2, PPTC7, PPWD1, PQBP1, PRAC1, PRAC2, PRADC1, PRAM1, PRAME, PRC1, PRCC, PRCP, PRDM1, PRDM10, PRDM11, PRDM15, PRDM16, PRDM2, PRDM4, PRDM5, PRDM6, PRDM8, PRDX1, PRDX2, PRDX3,
PRDX4, PRDX5, PRDX6, PREB, PRELID1, PRELID2, PRELID3A, PRELID3B, PREP, PREPL, PREX1, PRF1, PRG2, PRG3, PRH1, PRICKLE1, PRICKLE3, PRICKLE4, PRIM1, PRIM2, PRIMPOL, PRKAA1, PRKAB1, PRKAB2, PRKACA,
PRKACB, PRKAG1, PRKAG2, PRKAR1A, PRKAR1B, PRKAR2A, PRKAR2B, PRKCA, PRKCB, PRKCD, PRKCE, PRKCG, PRKCH, PRKCI, PRKCQ, PRKCSH, PRKCZ, PRKD1, PRKD2, PRKD3, PRKDC, PRKN, PRKRA, PRKRIP1, PRKX,
PRLR, PRMT1, PRMT2, PRMT2IP, PRMT3, PRMT5, PRMT6, PRMT7, PRMT8, PRMT9, PRNP, PROB1, PROCA1, PROCR, PROKR1, PROM2, PRORP, PROS1, PROSER1, PROSER2, PROSER3, PROX1, PROZ, PRP4K, PRPF18,
PRPF19, PRPF3, PRPF31, PRPF38A, PRPF38B, PRPF39, PRPF4, PRPF40A, PRPF40B, PRPF6, PRPF8, PRPH, PRPS1, PRPS2, PRPSAP1, PRPSAP2, PRR11, PRR12, PRR13, PRR14, PRR14L, PRR15, PRR15L, PRR18, PRR19,
PRR25, PRR29, PRR3, PRR34, PRR4, PRR5, PRR5-ARHGAP8, PRR5L, PRR7, PRRC1, PRRC2A, PRRC2B, PRRC2C, PRRG1, PRRG2, PRRG4, PRRT1, PRRT1B, PRRT2, PRRT3, PRRT4, PRRX1, PRRX2, PRSS12, PRSS16,
PRSS21, PRSS22, PRSS23, PRSS27, PRSS36, PRSS48, PRSS56, PRSS57, PRSS8, PRTFDC1, PRTG, PRTN3, PRUNE1, PRUNE2, PRX, PRXL2A, PRXL2B, PRXL2C, PSAP, PSAT1, PSCA, PSD, PSD3, PSD4, PSEN1,
PSEN2, PSENEN, PSIP1, PSKH1, PSKH2, PSMA1, PSMA2, PSMA3, PSMA4, PSMA5, PSMA6, PSMA7, PSMB1, PSMB10, PSMB2, PSMB3, PSMB4, PSMB5, PSMB6, PSMB7, PSMB8, PSMB9, PSMC1, PSMC2, PSMC3,
PSMC3IP, PSMC4, PSMC5, PSMC6, PSMD1, PSMD10, PSMD11, PSMD12, PSMD13, PSMD14, PSMD2, PSMD3, PSMD4, PSMD5, PSMD6, PSMD7, PSMD8, PSMD9, PSME1, PSME2, PSME3, PSME3IP1, PSME4, PSMF1, PSMG1,
PSMG2, PSMG3, PSMG4, PSORS1C1, PSPC1, PSPH, PSRC1, PSTK, PSTPIP1, PSTPIP2, PTAFR, PTAR1, PTBP1, PTBP2, PTBP3, PTCD1, PTCD2, PTCD3, PTCH1, PTCH2, PTCRA, PTDSS1, PTDSS2, PTEN, PTER,
PTGDR2, PTGDS, PTGER1, PTGER2, PTGER3, PTGER4, PTGES2, PTGES3, PTGES3L, PTGFRN, PTGIR, PTGR1, PTGR3, PTGS1, PTGS2, PTH1R, PTH2, PTHLH, PTK2, PTK2B, PTK6, PTK7, PTMA, PTMS, PTOV1,
PTP4A1, PTP4A2, PTP4A3, PTPA, PTPMT1, PTPN1, PTPN11, PTPN12, PTPN13, PTPN14, PTPN18, PTPN2, PTPN21, PTPN22, PTPN23, PTPN3, PTPN4, PTPN6, PTPN7, PTPN9, PTPRA, PTPRB, PTPRC, PTPRD, PTPRE,
PTPRF, PTPRH, PTPRJ, PTPRK, PTPRN, PTPRN2, PTPRO, PTPRQ, PTPRR, PTPRS, PTPRU, PTRH2, PTRHD1, PTS, PTTG1, PTTG1IP, PTX3, PUDP, PUF60, PUM1, PUM2, PUM3, PURA, PURB, PURG,
PUS1, PUS10, PUS3, PUS7, PUS7L, PUSL1, PVR, PVRIG, PWP1, PWWP2A, PWWP3A, PXDC1, PXDN, PXK, PXMP2, PXMP4, PXN, PXT1, PXYLP1, PYCARD, PYCR1, PYCR2, PYCR3, PYDC2, PYGB,
PYGL, PYGM, PYGO1, PYGO2, PYHIN1, PYM1, PYROXD1, PYROXD2, PYURF, PYY, QARS1, QDPR, QKI, QNG1, QPCT, QPCTL, QPRT, QRFP, QRICH1, QRSL1, QSER1, QSOX1, QSOX2, QTGAL, QTMAN,
QTRT1, QTRT2, R3HCC1, R3HCC1L, R3HDM1, R3HDM2, R3HDM4, RAB10, RAB11A, RAB11B, RAB11FIP1, RAB11FIP2, RAB11FIP3, RAB11FIP5, RAB12, RAB13, RAB14, RAB15, RAB17, RAB18, RAB19, RAB1A, RAB1B, RAB20, RAB21,
RAB22A, RAB23, RAB24, RAB25, RAB26, RAB27A, RAB27B, RAB28, RAB29, RAB2A, RAB2B, RAB30, RAB31, RAB32, RAB33B, RAB34, RAB35, RAB36, RAB37, RAB39A, RAB39B, RAB3A, RAB3B, RAB3C, RAB3D,
RAB3GAP1, RAB3GAP2, RAB3IL1, RAB3IP, RAB40B, RAB40C, RAB42, RAB43, RAB44, RAB4A, RAB4B, RAB5A, RAB5B, RAB5IF, RAB6A, RAB6B, RAB7A, RAB7B, RAB8A, RAB8B, RAB9A, RABAC1, RABEP1, RABEP2, RABEPK,
RABGAP1, RABGAP1L, RABGEF1, RABGGTA, RABGGTB, RABL2A, RABL3, RABL6, RAC1, RAC2, RAC3, RACGAP1, RACK1, RAD1, RAD17, RAD18, RAD21, RAD23A, RAD23B, RAD50, RAD51, RAD51AP1, RAD51AP2, RAD51B, RAD51C,
RAD51D, RAD52, RAD54B, RAD54L, RAD54L2, RAD9A, RAD9B, RADIL, RAE1, RAET1E, RAET1G, RAET1L, RAF1, RAG1, RAI1, RAI14, RALA, RALB, RALBP1, RALGAPA1, RALGAPA2, RALGAPB, RALGDS, RALGPS1, RALGPS2,
RALY, RAMAC, RAMP1, RAMP2, RAN, RANBP1, RANBP17, RANBP2, RANBP3, RANBP6, RANBP9, RANGAP1, RANGRF, RAP1A, RAP1B, RAP1GAP, RAP1GAP2, RAP1GDS1, RAP2A, RAP2B, RAP2C, RAPGEF1, RAPGEF2, RAPGEF3, RAPGEF5,
RAPGEF6, RAPGEFL1, RAPH1, RARA, RARB, RARG, RARRES1, RARS1, RARS2, RASA1, RASA2, RASA3, RASA4, RASAL1, RASAL2, RASAL3, RASD1, RASD2, RASEF, RASGEF1A, RASGEF1B, RASGEF1C, RASGRF1, RASGRP1, RASGRP2,
RASGRP3, RASGRP4, RASIP1, RASL10A, RASL10B, RASL11A, RASL11B, RASSF1, RASSF2, RASSF3, RASSF4, RASSF5, RASSF6, RASSF7, RASSF8, RASSF9, RAVER1, RAVER2, RAX, RB1, RBAK, RBAK-RBAKDN, RBBP4, RBBP5, RBBP6,
RBBP7, RBBP8, RBBP8NL, RBBP9, RBCK1, RBFA, RBFOX2, RBFOX3, RBIS, RBKS, RBL1, RBL2, RBM10, RBM12, RBM12B, RBM14, RBM15, RBM15B, RBM17, RBM18, RBM19, RBM22, RBM23, RBM25, RBM26,
RBM27, RBM28, RBM3, RBM33, RBM34, RBM38, RBM39, RBM4, RBM42, RBM43, RBM45, RBM47, RBM48, RBM4B, RBM5, RBM6, RBM7, RBM8A, RBMS1, RBMS2, RBMS3, RBMX, RBMXL1, RBP4, RBP5,
RBPJ, RBPJL, RBPMS, RBSN, RBX1, RC3H1, RC3H2, RCAN1, RCAN3, RCBTB2, RCC1, RCC1L, RCC2, RCCD1, RCE1, RCHY1, RCL1, RCN1, RCN2, RCN3, RCOR1, RCOR2, RCOR3, RCSD1, RD3L,
RDH10, RDH11, RDH12, RDH13, RDH14, RDH5, RDM1, RDX, RECQL, RECQL4, RECQL5, REDIC1, REEP1, REEP2, REEP3, REEP4, REEP5, REEP6, REL, RELA, RELB, RELCH, RELL1, RELL2, RELN,
RELT, REM1, REM2, REN, RENBP, REPIN1, REPS1, REPS2, RER1, RERE, RERG, RESF1, REST, RET, RETREG1, RETREG2, RETREG3, RETSAT, REV1, REV3L, REX1BD, REXO1, REXO2, REXO4, REXO5,
RFC1, RFC2, RFC3, RFC4, RFC5, RFESD, RFFL, RFK, RFLNA, RFNG, RFPL2, RFPL4B, RFT1, RFTN1, RFWD3, RFX1, RFX2, RFX3, RFX5, RFX7, RFX8, RFXANK, RGCC, RGL1, RGL2,
RGL3, RGL4, RGMA, RGMB, RGP1, RGPD8, RGS1, RGS10, RGS12, RGS14, RGS16, RGS18, RGS19, RGS2, RGS20, RGS3, RGS4, RGS5, RGS6, RGS9, RGS9BP, RGSL1, RHAG, RHBDD1, RHBDD2,
RHBDD3, RHBDF1, RHBDF2, RHBDL1, RHBDL2, RHBDL3, RHBG, RHCE, RHCG, RHEB, RHEBL1, RHEX, RHNO1, RHOA, RHOB, RHOBTB1, RHOBTB2, RHOBTB3, RHOC, RHOD, RHOF, RHOG, RHOH, RHOQ, RHOT1,
RHOT2, RHOV, RHPN1, RHPN2, RIBC1, RIBC2, RIC1, RIC8A, RIC8B, RICTOR, RIDA, RIF1, RIGI, RIIAD1, RILP, RILPL1, RILPL2, RIMBP3, RIMKLA, RIMKLB, RIMOC1, RIMS2, RIMS3, RIN1, RIN2,
RIN3, RING1, RINL, RINT1, RIOK1, RIOK2, RIOK3, RIOX1, RIOX2, RIPK1, RIPK2, RIPK4, RIPOR1, RIPOR2, RIPOR3, RIT1, RITA1, RLBP1, RLF, RLIG1, RLIM, RLN3, RMC1, RMDN1, RMDN2,
RMDN3, RMI1, RMI2, RMND1, RMND5A, RMND5B, RMP64, RNASE1, RNASE11, RNASE12, RNASE13, RNASE2, RNASE3, RNASE4, RNASE6, RNASE7, RNASE9, RNASEH1, RNASEH2A, RNASEH2B, RNASEH2C, RNASEK, RNASEK-C17orf49, RNASEL, RNASET2,
RND1, RND2, RND3, RNF10, RNF103, RNF11, RNF111, RNF113A, RNF114, RNF115, RNF121, RNF122, RNF123, RNF125, RNF126, RNF13, RNF130, RNF135, RNF138, RNF139, RNF14, RNF141, RNF144A, RNF144B, RNF145,
RNF146, RNF149, RNF150, RNF152, RNF157, RNF166, RNF167, RNF168, RNF169, RNF17, RNF170, RNF181, RNF182, RNF185, RNF187, RNF19A, RNF19B, RNF2, RNF20, RNF207, RNF208, RNF212, RNF212B, RNF213, RNF214,
RNF215, RNF216, RNF217, RNF220, RNF222, RNF223, RNF224, RNF225, RNF227, RNF24, RNF25, RNF26, RNF31, RNF32, RNF34, RNF38, RNF39, RNF4, RNF40, RNF41, RNF43, RNF44, RNF5, RNF6, RNF7,
RNF8, RNFT1, RNFT2, RNGTT, RNH1, RNMT, RNPC3, RNPEP, RNPEPL1, RNPS1, RO60, ROBO1, ROBO3, ROBO4, ROCK1, ROCK2, ROGDI, ROM1, ROMO1, ROPN1B, ROPN1L, ROR2, RORC, ROS1, RP1,
RP9, RPA1, RPA2, RPA3, RPAIN, RPAP1, RPAP2, RPAP3, RPE, RPF1, RPF2, RPGR, RPGRIP1, RPGRIP1L, RPH3AL, RPIA, RPL10, RPL10A, RPL11, RPL12, RPL13, RPL13A, RPL14, RPL15, RPL17,
RPL17-C18orf32, RPL18, RPL18A, RPL19, RPL21, RPL22, RPL22L1, RPL23, RPL23A, RPL24, RPL26, RPL26L1, RPL27, RPL27A, RPL28, RPL29, RPL3, RPL30, RPL31, RPL32, RPL34, RPL35, RPL35A, RPL36, RPL36A,
RPL36A-HNRNPH2, RPL36AL, RPL37, RPL37A, RPL38, RPL39, RPL39L, RPL3L, RPL4, RPL41, RPL5, RPL6, RPL7, RPL7A, RPL7L1, RPL8, RPL9, RPLP0, RPLP1, RPLP2, RPN1, RPN2, RPP14, RPP21, RPP25,
RPP25L, RPP30, RPP38, RPP40, RPRD1A, RPRD1B, RPRD2, RPRM, RPS10, RPS10-NUDT3, RPS11, RPS12, RPS13, RPS14, RPS15, RPS15A, RPS16, RPS17, RPS18, RPS19, RPS19BP1, RPS2, RPS20, RPS21, RPS23,
RPS24, RPS25, RPS26, RPS27, RPS27A, RPS27L, RPS28, RPS29, RPS3, RPS3A, RPS4X, RPS5, RPS6, RPS6KA1, RPS6KA2, RPS6KA3, RPS6KA4, RPS6KA5, RPS6KB1, RPS6KB2, RPS6KC1, RPS6KL1, RPS7, RPS8, RPS9,
RPSA, RPTOR, RPUSD1, RPUSD2, RPUSD3, RPUSD4, RRAD, RRAGA, RRAGB, RRAGC, RRAGD, RRAS, RRAS2, RRBP1, RREB1, RRM1, RRM2, RRM2B, RRN3, RRP1, RRP12, RRP15, RRP1B, RRP36, RRP7A,
RRP8, RRP9, RRS1, RSAD1, RSAD2, RSBN1, RSBN1L, RSF1, RSL1D1, RSL24D1, RSPH1, RSPH14, RSPH3, RSPH4A, RSPH6A, RSPO1, RSPO2, RSPO4, RSPRY1, RSRC1, RSRC2, RSRP1, RSU1, RTBDN, RTCA,
RTCB, RTEL1, RTEL1-TNFRSF6B, RTF1, RTF2, RTKN, RTKN2, RTL10, RTL3, RTL6, RTL8A, RTL8B, RTL8C, RTN2, RTN3, RTN4, RTN4IP1, RTN4R, RTN4RL1, RTN4RL2, RTP3, RTP4, RTRAF, RTTN, RUBCN,
RUBCNL, RUFY1, RUFY2, RUFY3, RUFY4, RUMY1, RUMY2, RUMY4, RUNDC1, RUNDC3A, RUNDC3B, RUNX1, RUNX1T1, RUNX2, RUNX3, RUSC1, RUSC2, RUSF1, RUVBL1, RUVBL2, RWDD1, RWDD2A, RWDD2B, RWDD3, RWDD4,
RXFP1, RXFP4, RXRA, RXRB, RYBP, RYK, RYR1, S100A1, S100A10, S100A11, S100A12, S100A13, S100A14, S100A16, S100A2, S100A3, S100A4, S100A5, S100A6, S100A8, S100A9, S100P, S100PBP, S100Z, S1PR1,
S1PR2, S1PR3, S1PR4, S1PR5, SAAL1, SAC3D1, SACK1A, SACK1D, SACK1E, SACK1F, SACK1G, SACK1H, SACM1L, SAE1, SAFB, SAFB2, SAG, SALL2, SALL4, SAMD10, SAMD11, SAMD12, SAMD13, SAMD14, SAMD15,
SAMD3, SAMD4A, SAMD4B, SAMD5, SAMD8, SAMD9, SAMM50, SAMSN1, SAMTOR, SANBR, SAP130, SAP18, SAP30, SAP30BP, SAP30L, SAPCD1, SAPCD2, SAR1A, SAR1B, SARAF, SARDH, SARNP, SARS1, SARS2, SART1,
SART3, SASH1, SASH3, SASS6, SAT1, SAT2, SATB1, SATB2, SAV1, SAXO1, SAXO2, SAXO5, SAXO6, SAYSD1, SBDS, SBF1, SBF2, SBK1, SBK3, SBNO1, SBNO2, SBSN, SC5D, SCAF1, SCAF11,
SCAF4, SCAF8, SCAI, SCAMP1, SCAMP2, SCAMP3, SCAMP4, SCAMP5, SCAND1, SCAND3, SCAP, SCAPER, SCARA3, SCARA5, SCARB1, SCARB2, SCARF1, SCARF2, SCCPDH, SCD, SCFD1, SCFD2, SCG2, SCG3, SCG5,
SCGB1A1, SCGB1D2, SCHIP1, SCIMP, SCIN, SCLT1, SCLY, SCMH1, SCML1, SCML2, SCN1A, SCN1B, SCN3A, SCN4A, SCN4B, SCN5A, SCN7A, SCN8A, SCN9A, SCNM1, SCNN1A, SCNN1G, SCO1, SCO2, SCOC,
SCP2, SCPEP1, SCRIB, SCRN2, SCRN3, SCRT1, SCRT2, SCT, SCTR, SCUBE2, SCYL1, SCYL2, SCYL3, SDAD1, SDC1, SDC3, SDC4, SDCBP, SDCBP2, SDCCAG8, SDE2, SDF2, SDF2L1, SDF4, SDHA,
SDHAF1, SDHAF2, SDHAF3, SDHAF4, SDHB, SDHC, SDHD, SDK2, SDR16C5, SDR39U1, SDS, SDSL, SEC11A, SEC11C, SEC13, SEC14L1, SEC14L2, SEC14L4, SEC14L5, SEC16A, SEC16B, SEC22A, SEC22B, SEC22C, SEC23A,
SEC23B, SEC23IP, SEC24A, SEC24B, SEC24C, SEC24D, SEC31A, SEC61A1, SEC61A2, SEC61B, SEC61G, SEC62, SEC63, SECISBP2, SECISBP2L, SECTM1, SEH1L, SEL1L, SEL1L2, SEL1L3, SELENBP1, SELENOF, SELENOH, SELENOI, SELENOK,
SELENOM, SELENON, SELENOO, SELENOP, SELENOS, SELENOT, SELENOV, SELENOW, SELL, SELPLG, SEM1, SEMA3A, SEMA3B, SEMA3C, SEMA3D, SEMA3F, SEMA3G, SEMA4A, SEMA4B, SEMA4C, SEMA4D, SEMA4F, SEMA4G, SEMA5B, SEMA6A,
SEMA6B, SEMA6C, SEMA7A, SEMG1, SENP1, SENP2, SENP3, SENP3-EIF4A1, SENP5, SENP6, SENP7, SENP8, SEPHS1, SEPHS2, SEPSECS, SEPTIN1, SEPTIN10, SEPTIN11, SEPTIN12, SEPTIN2, SEPTIN3, SEPTIN4, SEPTIN5, SEPTIN6, SEPTIN7,
SEPTIN8, SEPTIN9, SERAC1, SERBP1, SERF2, SERGEF, SERHL2, SERINC1, SERINC2, SERINC3, SERINC4, SERINC5, SERP1, SERPINA1, SERPINA12, SERPINA3, SERPINB1, SERPINB2, SERPINB6, SERPINB7, SERPINB8, SERPINB9, SERPINC1, SERPINE1, SERPINE2,
SERPINF1, SERPINH1, SERPINI1, SERTAD1, SERTAD2, SERTAD3, SERTM2, SESN1, SESN2, SESTD1, SET, SETBP1, SETD1A, SETD1B, SETD2, SETD3, SETD4, SETD5, SETD6, SETD7, SETD9, SETDB1, SETDB2, SETMAR, SETX,
SEZ6, SEZ6L, SEZ6L2, SF1, SF3A1, SF3A2, SF3A3, SF3B1, SF3B3, SF3B4, SF3B5, SF3B6, SFI1, SFMBT1, SFMBT2, SFN, SFPQ, SFR1, SFRP5, SFSWAP, SFT2D1, SFT2D2, SFT2D3, SFTA2, SFTPC,
SFTPD, SFXN1, SFXN2, SFXN3, SFXN4, SFXN5, SGCA, SGCB, SGF29, SGIP1, SGK1, SGK2, SGK3, SGMS1, SGMS2, SGO1, SGO2, SGPL1, SGPP1, SGPP2, SGSH, SGSM1, SGSM2, SGSM3, SGTA,
SGTB, SH2B1, SH2B2, SH2B3, SH2D2A, SH2D3A, SH2D3C, SH2D4A, SH2D5, SH2D6, SH2D7, SH3BGR, SH3BGRL2, SH3BGRL3, SH3BP1, SH3BP2, SH3BP4, SH3BP5, SH3BP5L, SH3GL1, SH3GL3, SH3GLB1, SH3GLB2, SH3KBP1, SH3PXD2B,
SH3RF1, SH3RF2, SH3RF3, SH3TC1, SH3TC2, SH3YL1, SHANK1, SHANK2, SHANK3, SHARPIN, SHB, SHBG, SHC1, SHC2, SHC3, SHC4, SHCBP1, SHCBP1L, SHD, SHF, SHFL, SHH, SHISA2, SHISA4, SHISA5,
SHISA7, SHISA8, SHISA9, SHISAL2A, SHKBP1, SHLD1, SHLD2, SHLD3, SHMT1, SHMT2, SHOC1, SHOC2, SHOX2, SHPK, SHPRH, SHQ1, SHROOM1, SHROOM2, SHROOM3, SHTN1, SIAE, SIAH1, SIAH2, SIDT1, SIDT2
